SNRPD2
Homo sapiens, Enrichr library BioPlex 2017

Set type: proteins that physically interact with the named protein or belong to its complex
Resource: http://bioplex.hms.harvard.edu/

Genes (15):
- CD2BP2 (CD2 cytoplasmic tail binding protein 2)
- DDX23 (DEAD-box helicase 23)
- LSM5 (LSM5 homolog, U6 small nuclear RNA and mRNA degradation associated)
- LSM6 (LSM6 homolog, U6 small nuclear RNA and mRNA degradation associated)
- PRPF3 (pre-mRNA processing factor 3)
- PRPF4 (pre-mRNA splicing tri-snRNP complex factor PRPF4)
- SART3 (spliceosome associated factor 3, U4/U6 recycling protein)
- SNRNP40 (small nuclear ribonucleoprotein U5 subunit 40)
- SNRNP70 (small nuclear ribonucleoprotein U1 subunit 70)
- SNRPA1 (small nuclear ribonucleoprotein polypeptide A')
- SNRPE (small nuclear ribonucleoprotein polypeptide E)
- SNRPF (small nuclear ribonucleoprotein polypeptide F)
- SNRPG (small nuclear ribonucleoprotein polypeptide G)
- SNRPN (small nuclear ribonucleoprotein polypeptide N)
- TSSC4 (tumor suppressing subtransferable candidate 4)
